GO term: UDP-xylose transmembrane transporter activity
Species: Gallus gallus
Database: Gene Ontology annotations
Description: Enables the transfer of UDP-xylose from one side of a membrane to the other. UDP-xylose is a substance composed of xylose in glycosidic linkage with uridine diphosphate.
Identifier: GO:0005464
Parent terms: is a pyrimidine nucleotide-sugar transmembrane transporter activity
Aspect: molecular function
Evidence codes: IBA biological aspect of ancestor; IEA electronic annotation

Genes annotated directly (1):
- SLC35B4 (solute carrier family 35 member B4): enables, IBA; IEA
